microRNA set: ACCUGUG
Species: Gallus gallus
Database: miEAA, miRBase Seed family mature

microRNAs (1):
- gga-miR-7478-5p
